retinal diseases
Homo sapiens, Harmonizome dataset GAD Gene-Disease Associations

Set type: disease
Association: gene-disease associations curated from genetic association studies
Measurement: genetic association by data aggregation from genome-wide association and other genetic association studies

Genes (91):
ABCC6, GNAT1, BBS9, BBS10, ABCA4, RP1, NR3C1, CDH23, RPE65, TTPA, CFB, ARMS2, USH1G, C2, BEST1, PAX6, CEP290, ALMS1, USH2A, RS1, OPN1LW, CNGA1, NR2E3, PRPF31, ARL6,
CRB1, USH1C, RDH5, RLBP1, BBS2, NRL, ADGRV1, CABP4, MT-ND4, ROM1, OPTN, BBS4, NDP, SAG, TIMP3, LRAT, RP9, APOE, CA4, RDH12, OCA2, PDE6A, CRX, CFH, CERKL,
MYOC, PRPF8, TRIM32, TTC8, AIPL1, CACNA1F, MKKS, EFEMP1, APOA1, PDE6B, PRPF3, BBS5, CNGB1, ELOVL4, RPGRIP1, BBS1, MT-ND6, GRM6, PCDH15, UNC119, MT-ND1, RPGR, SEMA4A, CNGA3, NYX,
RP2, MYO7A, RGR, MITF, PAX3, GUCA1A, MERTK, GUCY2D, OPA3, RIMS1, TULP1, BBS7, IMPDH1, CNGB3, OPN1SW, RHO
